# PD241868

Organism: Homo sapiens
Source: Probes & Drugs

Targets (10):
- ADRA1B (adrenoceptor alpha 1B): biochemical pActivity 5.63
- ADRA1A (adrenoceptor alpha 1A): biochemical pActivity 5.63
- ADRA1D (adrenoceptor alpha 1D): biochemical pActivity 5.63
- HTR1A (5-hydroxytryptamine receptor 1A): biochemical pActivity 6.48
- HTR2C (5-hydroxytryptamine receptor 2C): biochemical pActivity 7.67
- DRD2 (dopamine receptor D2): biochemical pActivity 5.85
- HTR2A (5-hydroxytryptamine receptor 2A): biochemical pActivity 7.89
- ADRA2B (adrenoceptor alpha 2B): biochemical pActivity 6.22
- ADRA2C (adrenoceptor alpha 2C): biochemical pActivity 6.22
- ADRA2A (adrenoceptor alpha 2A): biochemical pActivity 6.22
